Set: COV318
Species: Homo sapiens
Database: Enrichr library DepMap WG CRISPR Screens Broad CellLines 2019
Set type: genes whose CRISPR knockout reduces the fitness of a cancer cell line
Resource: https://depmap.org/

Genes (360):
VPS45 LTBP3 ANKRD17 PI4KB MIIP TM7SF2 KLF5 TIGD1 FANCM MAPRE1 PACS2 MED31 CS GLRX3 ATP1B3 UBE2J2 ARPC2 CCNE1 MOK DPF2 SLC35G6 DET1 GOLGA8R DIDO1 PAX8
FLYWCH1 GANAB CYP4F11 KIF20A KDSR PGBD2 NCOA4 ARHGAP29 ASH1L ITGAV DFFB NPM3 ADAT3 GTF2H2 TSC22D2 RIF1 MTRNR2L1 ARF1 ZNF511 TIMM8B CTDNEP1 MYO18A SPATA31A5 GNG3 RBM4
VPS4B TIPRL SLC22A8 FAAP20 LRRC32 ALDH18A1 H4C12 PDS5A ASH2L BRMS1 IGSF3 DISP2 CAB39 TRIM49C SMARCA5 RARRES2 CYFIP1 TRAF3 PSAT1 GGCX PRPF39 CCDC88B MRPL23 MEX3A HNRNPA1L2
BIRC6 LRP4 SP2 BCAN PRAMEF12 CCDC85B H2BC3 TRMT1L USH1G PHF23 SDHAF1 SLC25A28 ATXN7L3 ATG2A ELOF1 GAB4 TAF6L SUDS3 MLX RNH1 ITGB1 JHY MTRNR2L6 BTAF1 GABPB2
SNAP29 ARID2 MON2 MAEA CFAP97D1 SOX10 WRAP53 SCARF2 SUOX SPDYE1 AGFG2 EPC2 ADSS2 WHAMM ZNF132 RBSN KPNA6 LGALS3BP ST20 CTAGE9 H3C11 BRPF1 SMARCA4 ZFTRAF1 PGLYRP1
HNRNPCL1 PABIR1 DGCR8 PPP1R14B TMEM97 C16orf86 BRD2 BPTF SNRPB2 XRCC1 DGKE MCTP1 CLPX SLX9 MYRF TAF13 WRN FGFR1OP2 NSMCE4A SLBP CAND1 ZBTB39 EGLN2 MINDY1 WBP1L
KRT17 UPF3A PEX6 FBXW11 TRIM46 SLC22A25 SYVN1 HNRNPUL2 TBP WASHC5 NPIPB6 E2F3 TRAF2 MRPL46 NPIPB5 ADNP CCDC144NL CLK2 AKIRIN1 GOLGA6L10 TPBGL TFAP2C MBTD1 RBX1 NACC1
LLPH ZNF24 RSAD1 POLDIP3 CDK2AP2 TVP23C COQ5 PPP6R3 ACD KEAP1 ESRRA MSRB1 ZNF74 WDTC1 MRPS2 SLC39A10 SRXN1 ANKRA2 OVOL2 UBE2G2 CTDSPL2 FOXM1 PBRM1 RFFL ZNF629
PDCL DNAJC16 TMEM64 CCDC144A SLC38A11 DPM1 CASC3 SEPHS1 TXNRD2 CCDC137 HK2 YTHDF2 STEAP3 NPIPA5 REXO2 SCYL1 EGLN1 KRTAP5-9 INS TLCD1 PNRC2 FMO1 ZSWIM8 SPTSSA LSM14A
YPEL1 H2BC18 MMP17 H2AC17 SLC25A22 LCE3A DNMT1 H3C1 FBXO11 RTN3 LIN7C TXNDC17 LCE2A ACR SGCA DERL2 RPL26L1 POLR1G OGFR CSNK2A3 AAAS SDF2L1 PYGM KMT2A FLII
CIAO2A MRPS28 C3orf38 ZNF536 IRS2 DROSHA ARF6 ANKRD11 STOML2 ASF1A ISG15 NSRP1 C8orf33 OR4C16 PEX26 PRKAA2 HTT COP1 SCGB1D1 HSPA1B TEAD4 DPH1 CSH2 ZNF469 ASNS
PCNX3 NBPF15 FABP5 MICALL1 SCO1 DPH2 KCNK4 YAP1 PLAGL2 RELA DPY30 PKD1 DGKA PFAS ABCG1 MGAT1 CSKMT CAPN9 MZF1 FDX2 KCTD21 USP17L5 TBL1XR1 TSACC WASHC3
IMPDH1 STRN3 SET WWTR1 PARD6B RFK USP18 CHKA PPME1 TMED10 KNTC1 GPI RHPN1 PA2G4 ZC3H3 OTX1 CKS1B SH3BP1 ZC3HC1 NEUROG3 COX18 COX11 PRKCSH TRIP13 POLE3
CIB4 CABP4 FANCF TRIM48 API5 ILK XYLT2 FADS2 ADAR RANBP1 ACTR3 CCDC43 EML2-AS1 MYO15A USP14 FOXL2 BOLA2 H2AC18 MRTFA NEK6 PRODH P2RY2 ACTG1 TEAD3 GTSE1
SOCS3 OSBP CPT1B YWHAZ OR8I2 PICALM MEMO1 ATP5MC1 EFR3A LIMS1
